Type 1 diabetes with neurological manifestations
Homo sapiens, Enrichr library PheWeb 2019

Set type: genes mapped to variants associated with a trait
Resource: http://pheweb.sph.umich.edu/

Genes (30):
- BTNL2 (butyrophilin like 2)
- NOTCH4 (notch receptor 4)
- TNXB (tenascin XB)
- TSBP1 (testis expressed basic protein 1)
- HLA-DQB1 (major histocompatibility complex, class II, DQ beta 1)
- MICB (MHC class I polypeptide-related sequence B)
- ATF6B (activating transcription factor 6 beta)
- PLD5 (phospholipase D family member 5)
- RNF19A (ring finger protein 19A, RBR E3 ubiquitin protein ligase)
- MET (MET proto-oncogene, receptor tyrosine kinase)
- MICA (MHC class I polypeptide-related sequence A)
- SGIP1 (SH3GL interacting endocytic adaptor 1)
- HLA-B (major histocompatibility complex, class I, B)
- HLA-DRB1 (major histocompatibility complex, class II, DR beta 1)
- HLA-DRA (major histocompatibility complex, class II, DR alpha)
- HLA-DQA2 (major histocompatibility complex, class II, DQ alpha 2)
- TFF2 (trefoil factor 2)
- PHEX (phosphate regulating endopeptidase X-linked)
- HLA-DQA1 (major histocompatibility complex, class II, DQ alpha 1)
- RSPH1 (radial spoke head component 1)
- CDH12 (cadherin 12)
- WHR1 (winged helix repair factor 1)
- NUDT12 (nudix hydrolase 12)
- PPT2 (palmitoyl-protein thioesterase 2)
- JAM2 (junctional adhesion molecule 2)
- FAM81A (family with sequence similarity 81 member A)
- PPT2-EGFL8 (PPT2-EGFL8 readthrough (NMD candidate))
- GMNC (geminin coiled-coil domain containing)
- GCNT3 (glucosaminyl (N-acetyl) transferase 3, mucin type)
- CAPZB (capping actin protein of muscle Z-line subunit beta)
